# apical cortex

Organism: Homo sapiens
Source: Harmonizome dataset GO Cellular Component Annotations 2015
Set type: cellular component

The region that lies just beneath the plasma membrane on the apical edge of a cell. (Gene Ontology, GO_0045179)

Genes (7):
FABP1, GM2A, HAMP, MYO5B, NLRP5, PRKCZ, TCHP

Link: http://amigo.geneontology.org/amigo/term/GO:0045179
